Organism: Danio rerio
Source: ZFIN single-gene phenotypes, by affected structure or process
Aspect: biological process

Genes whose perturbation gives this phenotype (1):
- lrp4 (low density lipoprotein receptor-related protein 4): (decreased occurrence) lrp4<p184/p184> ZDB-PUB-160507-7

Phenotype: establishment of synaptic specificity at neuromuscular junction
The biological process in which a synapse between a motor neuron and a muscle is initially formed.
Identifier: GO:0007529
Parent terms: is a synapse organization; part of neuromuscular junction development
